glycosylphosphatidylinositol biosynthesis defect 16
Homo sapiens, Rat Genome Database disease ontology annotations

An autosomal recessive intellectual developmental disorder that has material basis in homozygous or compound heterozygous mutation in the PIGC gene on chromosome 1q23.

Identifier: DOID:0081223
Synonyms: intellectual developmental disorder, autosomal recessive 62; mental retardation, autosomal recessive 62; MRT62
Parent terms: is a autosomal recessive intellectual developmental disorder; is a Glycosylphosphatidylinositol Deficiency
Evidence codes: IAGP association of genotype and phenotype

Genes annotated directly (1):
- PIGC (phosphatidylinositol glycan anchor biosynthesis class C): IAGP from OMIM
